Gene set: GCN2
Species: Homo sapiens
Database: Harmonizome dataset Kinase Library Serine Threonine Kinome Atlas
Description: eukaryotic translation initiation factor 2 alpha kinase 4. This gene encodes a member of a family of kinases that phosphorylate the alpha subunit of eukaryotic translation initiation factor-2 (EIF2), resulting in the downregulaton of protein synthesis. The encoded protein responds to amino acid deprivation by binding uncharged transfer RNAs. It may also be activated by glucose deprivation and viral infection. Mutations in this gene have been found in individuals suffering from autosomal recessive pulmonary venoocclusive-disease-2. [provided by RefSeq, Mar 2014] (NCBI Entrez Gene Database, 440275)
Set type: kinase
Association: substrate-kinase associations from high-thorughput phosphoproteomics data
Measurement: protein phosphorylation by PSPA

Genes (100):
TNS1, SART1, LASP1, EHBP1, SON, ACTG1, ACTG2, YES1, PLEC, TANC2, KLF10, TMF1, OGG1, TAOK3, TJP1, KAT7, KIF20A, BHLHE40, PECAM1, MFAP1, SFXN5, CTNNB1, RAF1, HNRNPA1L2, ZRANB2,
AZI2, MYO18A, MCM3, CMKLR1, ZNF608, NEBL, UFL1, ACTA2, SEC62, PHF10, PRRC2B, SFPQ, PACSIN3, IGF1R, RBBP8, RHOBTB3, ACTA1, GRB2, MYH11, PPP2R1A, ZNF24, RANBP2, BCKDHA, CHEK2, SUDS3,
FKBP15, NFKB1, NFKB2, DST, FAM219A, DIAPH1, FASN, KIAA1328, ACTC1, LMNA, CCDC50, WAPL, INF2, ANTXR2, NUCKS1, HLA-A, ANAPC5, RFFL, SLC38A2, RIF1, HNRNPA1, INTS12, SLC4A1, ANTXR1, MORC3,
CLK2, SLC10A2, FTSJ3, FTSJ1, SPN, ZAP70, MCPH1, CAMSAP3, PTK2, ITGB3BP, RGPD3, EPHB4, CABIN1, CTTN, PDCD6, SP100, ACTB, SMIM1, LAT2, ZNF407, CLASP2, CLASP1, RCN2, TRAF7, TNS3
